Organism: Rattus norvegicus
Source: Alliance of Genome Resources disease annotations
Evidence codes: IEA electronic annotation

Associated genes (1):
- Ap1s1 (adaptor related protein complex 1 subunit sigma 1): implicated via orthology, IEA based on AP1S1 (Hsa)

Disease: MEDNIK syndrome
A syndrome characterized by mental retardation, enteropathy, deafness, peripheral neuropathy, ichthyosis, and keratoderma. It is cause by homozygous mutation in the AP1S1 gene on chromosome 7q22.
Identifier: DOID:0060483
Synonyms: AP1S1-RELATED CONDITION; EKV3; erythrokeratodermia variabilis 3; erythrokeratodermia variabilis, Kamouraska type; impaired intellectual development, enteropathy, deafness, peripheral neuropathy, ichthyosis, and keratoderma; MEDNIK
Parent terms: is a erythrokeratodermia variabilis; is a syndrome
